Organism: Homo sapiens
Source: Harmonizome dataset CORUM Protein Complexes
Set type: protein complex
Association: protein-protein complex associations from curated complexes
Measurement: association by literature curation

Genes (8):
BACH1, BARD1, BRCA1, MRE11, NBN, RAD50, RBBP8, TOPBP1

Gene list: BRCA1-BARD1-BACH1-DNA damage complex II
Link: http://mips.helmholtz-muenchen.de/genre/proj/corum/complexdetails.html?id=2815
